Chromosome 22Q11.2 Deletion Syndrome, Distal
Homo sapiens, miEAA, HMDD precursor

microRNAs (1):
- hsa-mir-96
